# KEGG_MEDICUS_REFERENCE_GRM1_5_INTERACTING_SCAFFOLD_PROTEINS

Organism: Homo sapiens
Source: MSigDB 2026.2.Hs, KEGG MEDICUS pathways

Pathway Definition from KEGG: GRM1/5 == (DLG4,DLGAP1,SHANK,HOMER) == NMDAR. GRM1/5-interacting scaffold proteins. Pathway ID: N01880. Pathway type: Reference. Pathway class: nt06544 Neuroactive ligand signaling.

Members (17):
- DLG4 (discs large MAGUK scaffold protein 4)
- HOMER1 (homer scaffold protein 1)
- DLGAP1 (DLG associated protein 1)
- GRIN2C (glutamate ionotropic receptor NMDA type subunit 2C)
- GRIN3A (glutamate ionotropic receptor NMDA type subunit 3A)
- HOMER3 (homer scaffold protein 3)
- GRM1 (glutamate metabotropic receptor 1)
- GRIN3B (glutamate ionotropic receptor NMDA type subunit 3B)
- GRIN1 (glutamate ionotropic receptor NMDA type subunit 1)
- GRM5 (glutamate metabotropic receptor 5)
- GRIN2D (glutamate ionotropic receptor NMDA type subunit 2D)
- GRIN2A (glutamate ionotropic receptor NMDA type subunit 2A)
- GRIN2B (glutamate ionotropic receptor NMDA type subunit 2B)
- SHANK1 (SH3 and multiple ankyrin repeat domains 1)
- SHANK3 (SH3 and multiple ankyrin repeat domains 3)
- SHANK2 (SH3 and multiple ankyrin repeat domains 2)
- HOMER2 (homer scaffold protein 2)

Exact source: N01880
